DNAJC13 (Homo sapiens): relations recorded in MSigDB transcription factor motif sets

DNAJC13 has its expression controlled by ATF3; ZEB1.